# Stromme syndrome ORPHA:506307

Organism: Homo sapiens
Source: Enrichr library Orphanet Augmented 2021
Set type: genes associated with a disease
Resource: http://www.orphadata.org/

Genes (101):
FOXM1, RAD51AP1, PARPBP, CKAP2L, NDC80, ARHGAP11A, KIF20A, BUB1, RAD54L, ASPM, PBK, CLSPN, KNL1, GINS1, NCAPG2, ERCC6L, KIF23, TOP2A, SGO1, PRC1, CENPF, HELLS, ANLN, CENPA, CHEK1,
KIF4A, DTL, NCAPH, ZWINT, CCNB1, ESCO2, POLQ, NCAPG, NUSAP1, CDC20, SGO2, ORC1, NEK2, MKI67, CEP55, MND1, TPX2, MCM4, KIF18B, KIF18A, CDC45, CDC25A, BIRC5, KIF11, KIF2C,
PRR11, CDCA2, SHCBP1, SMC4, CDK1, E2F7, BUB1B, IQGAP3, MELK, GTSE1, CENPE, EXO1, TRIP13, RACGAP1, CCNB2, KIF15, AURKA, TICRR, KIFC1, STIL, CDC25C, CDC6, BRCA1, HJURP, DEPDC1B,
PLK1, HMMR, CDCA8, WDHD1, KIF14, ECT2, NUF2, RRM2, UBE2C, TROAP, PLK4, MAD2L1, ATAD2, AURKB, CIP2A, FANCI, MCM10, BRIP1, CCNA2, SKA3, DEPDC1, DIAPH3, UHRF1, CENPI, DLGAP5,
TTK
